Organism: Homo sapiens
Source: Enrichr library Rummagene signatures
Set type: gene sets mined from supplementary tables of open-access papers
Resource: https://rummagene.com/

Labelled up (453):
NUDT11 OBI1 MIDEAS ADGRL1 SERBP1 STX11 ACSL1 DCUN1D1 SAMTOR SNX13 HIF1AN MED17 RNF220 PDGFRA CRKL PIEZO2 PTP4A1 GET4 RNF139 SYT13 GPD1L TBC1D8B RIMBP2 CALN1 SENP1
PHAF1 FOXN3 CLCN5 RAPGEFL1 HCN3 RCOR1 INSYN2A UNC13A LYSMD3 TNC ZDHHC8 NCAN INTS6 PKN2 PLPPR4 DUSP5 ZBTB34 GPR137C RPS6KA3 USP32 FBXO41 SCRT2 ASIC1 DBN1 MINDY2
TRHDE PTPRT ADCY1 AGAP1 ZFX RAP1A SEMA6B PHF20 AP3M1 GAN GRM1 HNRNPA1 MRGBP DESI2 ABRAXAS2 RARA RELN BICD1 TRAF5 SEMA6A CUL3 DPY19L3 CDC42SE2 ZMIZ2 AMER1
MVB12B TFAP2E HIVEP1 SLC12A2 ZNF605 ZDHHC23 THTPA PIK3R1 GPR85 SLC6A17 SYNGR1 SSR1 CPNE8 FAM78A HIC2 LIFR UBE2E2 USP31 MAGI2 BIRC6 WDR48 NRN1 PPP1CB ERRFI1 ANKRD52
GABRB2 ASPNAT ADGRB3 GABRB3 GPAM FAM13A ZBTB41 LHFPL6 SOX11 ST8SIA5 HLF STXBP1 DNAAF9 SHANK2 BRCC3 SCAF11 MECP2 PLXNA1 ROBO2 MYT1L ZRANB1 CEP68 MBNL2 GUCY1A2 ISLR2
NMT2 ZEB2 NUDT10 GNB1 BIVM PLD5 AMER2 POLH PDE12 MYO1D TMEM163 DCP2 CLK3 RYBP RPS6KA2 ABCG4 TBX15 SNF8 ZBTB11 NAPEPLD RAB6D KIF21B FCHO2 ADAMTS14 SOCS6
BRPF3 PPP1R12C DYRK1A IRAG1 SLC24A4 CC2D1A ARAF UBE2H LMO3 ANKRD13B RNF38 MDGA1 HOXB3 SP1 IPO8 USP34 FLRT3 PPP2R2A DOLPP1 NOVA1 MYO16 FAM222A MDGA2 NUFIP2 RABEP1
SOX5 FRYL NPY1R TMEM178A ZC3H12C PUM1 PTPN11 DCLK1 EPB41L1 SCN2B PAG1 UNK SNTB2 CADM2 SIK2 LRRC7 PEX5L SLC35F1 RTN3 SMCHD1 HOXA10 TMEM132B TUB SPSB1 RICTOR
PDSS2 PAX2 KCTD9 STAM2 KIT DLG2 ZFYVE26 MED12L BPNT2 TACC1 SERP1 NUP50 PCGF2 ACTN1 KLF3 MARCKS RAP1GDS1 CASKIN1 SEC61A1 GAB4 ZNF518B FAM3C PPME1 HS6ST3 DIRAS2
ZC4H2 MAP3K20 ZMIZ1 DBNDD1 OTUD7B SCAMP5 SLC1A2 TGFBR2 DCX GAPVD1 INHBB KCTD16 NHSL3 HNRNPA1L2 PROC ZNF654 ABL2 PPP1R26 PALM2AKAP2 ZYG11B PBX2 AGFG2 FYCO1 TMEM25 PLCL2
ZNF609 YEATS4 RUNX2 SLC35B2 ATP8B4 SLC6A1 LRIG1 ATAT1 JDP2 HP1BP3 TMEM68 AIF1L LMNB1 GPR153 MAPK8IP3 YWHAZ RET SPRED2 ITM2C GALNT13 ITGA9 IKZF1 POLD3 JADE1 MTMR12
PTPA ITSN1 SRGAP2 RBM47 DLST SEC14L1 CNOT6L MAFG GDE1 YTHDF3 FZD4 HCFC1 HOXD10 RHOBTB1 BAHD1 RFFL PCLO PIGH RAB6A ROBO1 VAT1 SH3GL1 DDX6 OXSR1 PAN3
GRIK3 TPD52 USP6 NAV3 SFRP2 FRAS1 HCN4 CCDC88A ARHGEF12 NRXN1 HNRNPA1L3 PPP2R2C AKIRIN1 SLC39A1 CTDSPL DNAL1 KPNA1 GLCE ELMO1 SPECC1L JADE2 CBL CALU RANBP10 HS3ST2
VASH2 CROT LDOC1 PRKG1 DCBLD2 ARF6 ABCA1 CDCA7L TXNDC5 GRIK2 RRP1B CELSR2 HAPLN1 TANC2 EXOC5 ADARB1 CHST8 CENPB SHMT1 SLCO5A1 MITF EPHA8 MBD6 KCNIP3 MCC
ADIPOR2 BEND3 ATXN2L ST8SIA4 BRINP3 ONECUT2 FUT9 SEMA4A BICDL1 TOX3 SOCS3 CRIM1 CSMD3 SIX3 SAMD12 ADCY9 HTRA3 PTPN9 SGCD SH3TC2 MINAR1 LASP1 SYS1 ARL5B VOPP1
LCORL DAAM1 GAB2 SNX18 RASSF2 BMI1 ARF1 BCAT1 TOB1 CACNA1I GSKIP RGS20 TCF4 NACC1 WASF3 SV2B PSEN1 TSPAN9 TRMT9B RCC1 ATP2B4 MYORG PHC3 SFMBT2 SLC5A3
MBNL1 GNG3 FRMD4A NECTIN1 RAB6C L3MBTL4 PLXNA4 COMMD3-BMI1 DPP6 CTNND2 KALRN LDLRAD4 EBF3 SERTAD2 PRKCE AFF4 ARPP19 SV2A RNF41 FOXP2 HS3ST3B1 SRP72 IRF9 GDPD5 B3GAT1
RIMS1 RIMS3 SSR3 SASH1 MOSPD1 GRIA2 JADE3 PTPRK SOCS7 RIMS4 KANSL1 SMIM3 PURB SHC4 EMX2 FBXO30 SNX4 ARID4B CETN2 DOCK9 TBC1D12 PI4K2A FRMPD4 SMPD3 NPAS2
GRIA4 KLF12 NDRG4

Gene list: PMC2896697-425939.f1.xls-UP-hsa-mir-636
Study: PMC2896697
